Organism: Homo sapiens
Source: Gene Ontology annotations
Aspect: biological process
Evidence codes: IDA direct assay; IEA electronic annotation; IMP mutant phenotype; ISS sequence or structural similarity

Genes annotated directly (9):
- AK4 (adenylate kinase 4): involved in, IMP PMID:26980435
- SHMT2 (serine hydroxymethyltransferase 2): involved in, IMP PMID:29364879; IMP PMID:29452640; IEA
- ATP7A (ATPase copper transporting alpha): involved in, ISS
- MACROH2A1 (macroH2A.1 histone): involved in, ISS; IEA
- TEFM (transcription elongation factor, mitochondrial): involved in, IMP PMID:21278163
- PINK1 (PTEN induced kinase 1): involved in, IDA PMID:20871098
- UQCC2 (ubiquinol-cytochrome c reductase complex assembly factor 2): involved in, IMP PMID:22363741
- SLC25A33 (solute carrier family 25 member 33): involved in, IMP PMID:20453889
- ABCD1 (ATP binding cassette subfamily D member 1): involved in, ISS; IEA

Further genes annotated to more specific terms (13):
- ACTN3 (actinin alpha 3)
- COXFA4L2 (cytochrome c oxidase hypoxia associated subunit FA4L2)
- ETFRF1 (electron transfer flavoprotein regulatory factor 1)
- MIR210 (microRNA 210)
- MLDHR (mitochondrial lactate dehydrogenase regulator)
- MLXIPL (MLX interacting protein like)
- NUPR1 (nuclear protein 1, transcriptional regulator)
- PPIF (peptidylprolyl isomerase F)
- RHOA (ras homolog family member A)
- SIRT3 (sirtuin 3)
- SNCA (synuclein alpha)
- TNF (tumor necrosis factor)
- VCP (valosin containing protein)

GO term: regulation of oxidative phosphorylation
Any process that modulates the frequency, rate or extent of the chemical reactions and pathways resulting in the phosphorylation of ADP to ATP that accompanies the oxidation of a metabolite through the operation of the respiratory chain. Oxidation of compounds establishes a proton gradient across the membrane, providing the energy for ATP synthesis.
Identifier: GO:0002082
Synonyms: OXPHOS
Parent terms: is a regulation of aerobic respiration
Regulates: regulates oxidative phosphorylation
Child terms with annotated genes: negative regulation of oxidative phosphorylation (10); positive regulation of oxidative phosphorylation (3)
